Organism: Mycobacterium tuberculosis H37Rv
Source: iModulonDB, dataset modulome
Method: independent component analysis of an RNA expression compendium
Expression variance explained: 0.59%

Member genes:
- mmpS4 (Rv0451c): membrane protein MmpS4 [Function unknown]
- Rv0452: transcriptional regulator [Transcription]
- mmpL5 (Rv0676c): transmembrane transport protein MmpL5 [Function unknown]
- mmpS5 (Rv0677c): membrane protein MmpS5 [Function unknown]
- Rv0678: hypothetical protein [Transcription]
- Rv1216c: integral membrane protein [Post-translational modification, protein turnover,and chaperones]
- Rv1217c: tetronasin ABC transporter integral membrane protein [Cell wall/membrane/envelope biogenesis]
- Rv1218c: tetronasin ABC transporter ATP-binding protein [Defense mechanisms]
- Rv1219c: transcriptional regulator [Transcription]
- PPE53 (Rv3159c): PPE family protein PPE53 [Cell motility]
- Rv3160c: TetR family transcriptional regulator [Transcription]
- Rv3161c: dioxygenase [Inorganic ion transport and metabolism]

iModulon: Rv2488c iModulon
Regulator: Rv2488c
Function: LuxR family transcription factor that regulates genes associated with virulence
Category: Virulence/Persistence
Overlap with the known regulon: precision 75%, recall 25%
